# CUUACUG

Organism: Gallus gallus
Source: miEAA, miRBase Seed family mature

microRNAs (1):
- gga-miR-200b-5p
